Organism: Homo sapiens
Source: miEAA, miRTarBase mature

microRNAs (13):
- hsa-miR-329-3p
- hsa-miR-362-3p
- hsa-miR-8485
- hsa-miR-8064
- hsa-miR-7-2-3p
- hsa-miR-4643
- hsa-miR-4789-3p
- hsa-miR-6722-5p
- hsa-miR-3941
- hsa-miR-603
- hsa-miR-1252-3p
- hsa-miR-6767-3p
- hsa-miR-7-1-3p

microRNA set: MATN1
